GO term: UDP-galactose transmembrane transport
Species: Saccharomyces cerevisiae S288C
Database: Gene Ontology annotations
Description: The process in which UDP-galactose is transported across a membrane.
Identifier: GO:0072334
Synonyms: UDP-galactose membrane transport
Parent terms: is a pyrimidine nucleotide-sugar transmembrane transport
Aspect: biological process
Evidence codes: IBA biological aspect of ancestor; IMP mutant phenotype

Genes annotated directly (1):
- HUT1 (UDP-galactose transporter HUT1): involved in, IMP PMID:11284009; IBA
